Rfx3 (regulatory factor X, 3 (influences HLA class II expression)) (part 2 of 2)
Mus musculus, UniBind robust binding sites

Method: ChIP-seq peaks with a well-placed motif match, within 1000 bases of a transcription start site; from most of the collection's experiments

Genes with a site, most supported first, continued:
Gpsm1, Pmpca, Entr1, Sec16a, 0610009E02Rik, Snhg7os, Cacfd1, Brd3os, Gm25541, Gm13421, Pierce1, Gtf3c5, Ak8, Spaca9, Ddx31, Gtf3c4, Cfap77, Ttf1, Coq4, Trub2, Odf2, Dync2i2, Zer1, Spout1, Lrrc8a,
ENSMUSG00000100747, Ptpa, 9330198N18Rik, Gpr107, D330023K18Rik, Abl1, Gm13427, LOC139307843, Eeig1, Ak1, Cdk9, Mir2861, Mir3960, Tor2a, Ttc16, Ptrh1, Cfap157, ENSMUSG00000085599, Gm13446, Ttll11, Zbtb6, Dennd1a, Gm13490, Stam2, Pkp4,
Ccdc148, Bbs5, Fastkd1, Phospho2, Cfap210, Hat1, Dlx2, ENSMUSG00000084794, Chn1, Atf2, Ift70b, Ift70a1, Cerkl, Dnajc10, Zswim2, Med19, Tmx2, Gm28635, Cnot12, Agbl2, Kbtbd4, Ndufs3, Madd, Arfgap2, Cstpp1,
Arhgap1, Mir6999, Slc35c1, Cd82, Alkbh3, ENSMUSG00000075020, Iftap, Commd9, Trim44, Nat10, Rcn1, Dnajc24, ENSMUSG00000074981, Kif18a, Bdnf, Ccdc34, Ano3, Lpcat4, Emc7, Fam98b, Fsip1, Eif2ak4, Bmf, Pak6, ENSMUSG00000084802,
Ccdc32, Itpka, Mapkbp1, Haus2, Lrrc57, Trp53bp1, Map1a, Serf2, Ctxn2, Cep152, Cops2, Galk2, Dtwd1, Fam227b, Usp8, Kcnip3, Nphp1, Bub1, Mertk, Stk35, Dnaaf9, Adissp, ENSMUSG00000087405, Spef1, Pank2,
5330413P13Rik, Cds2, Shld1, Gm22245, Tmx4, Ankef1, Mkks, Slx4ip, Gm56450, Tasp1, Kif16b, Pcsk2, Pcsk2os1, Dstn, Rrbp1, Ovol2, ENSMUSG00000084837, Kat14, Pet117, Polr3f, Dzank1, Sec23b, Naa20, Crnkl1, Cfap61,
Gins1, Psmf1, Fam110a, Nrsn2, Rem1, 1700030C14Rik, H13, Bcl2l1, Ttll9, Tm9sf4, Kif3b, Asxl1, 2500004C02Rik, ENSMUSG00000079001, E2f1, Eif6, Gm16098, Spag4, Phf20, Gm14247, Tti1, Rprd1b, D630003M21Rik, Plcg1, Ift52,
Gdap1l1, Serinc3, 0610039K10Rik, Pkig, Sys1, Gm14302, Gm20458, Dnttip1, Wfdc3, Acot8, Zswim3, Zswim1, Pltp, Ncoa5, Gm14397, Gm14437, Trp53rka, ENSMUSG00000093063, Gm14291, Slc9a8, Rnf114, Spata2, Cebpb, Mocs3, Dpm1,
ENSMUSG00000093752, Gm14260, ENSMUSG00000086970, Rae1, Gnas, Gm14294, Adrm1, Fndc11, Uckl1, C030034L19Rik, Fabp5, E2f5, Ca3, Tbl1xr1, Gm43672, ENSMUSG00000109716, Eif5a2, 1700112D23Rik, Mfn1, Gnb4, Ndufb5, Mrpl47, 4930419G24Rik, Ccdc39, ENSMUSG00000106584,
Bbs7, Cetn4, Bbs12, Gm43439, Gm20755, Intu, Hspa4l, D3Ertd751e, Sclt1, Elf2, 4930577N17Rik, Ndufc1, Gm30074, Ufm1, Exosc8, Alg5, Ccna1, 4931419H13Rik, Spart, Dclk1, Tm4sf1, Tm4sf4, Pfn2, Erich6, Med12l,
Gm43570, Plch1, Tiparp, 4931440P22Rik, Lekr1, Mlf1, Wdr49, Rapgef2, Fnip2, 4930589L23Rik, Ppid, Gm37971, Tmem131l, Trim2, ENSMUSG00000074513, Fbxw7, Lrba, Lrrc71, Sema4a, Lmna, Syt11, Thbs3, Mtx1, Mir92b, Krtcap2,
Trim46, Dpm3, Pbxip1, Gm55835, Il6ra, Gm42809, Rab13, Rps27, Gatad2b, Pogz, ENSMUSG00000085956, Psmd4, Ankrd34a, ENSMUSG00000105245, Wars2, Tent5c, ENSMUSG00000053957, Cd2, Trim33, Syt6, Olfml3, Gm10964, Dclre1b, Ap4b1, Gm43064,
Phtf1, Phtf1os, Ddx20, Cimap3, ENSMUSG00000106093, Dennd2d, 2010016I18Rik, Lrif1, AI504432, Slc6a17, Gstm1, Psma5, ENSMUSG00000085102, Cfap276, Elapor1, Tmem167b, Wdr47, Cdc14a, Rtca, Mir137, ENSMUSG00000093000, ENSMUSG00000097311, ENSMUSG00000104178, ENSMUSG00000057359, Mir760,
ENSMUSG00000105057, Fnbp1l, Camk2d, Ank2, ENSMUSG00000105116, Gm42525, Gm43355, Larp7, Zgrf1, Gar1, Casp6, ENSMUSG00000106130, Gm30648, Cenpe, Cisd2, Gm42822, Mir6380, ENSMUSG00000089924, Selenof, Hs2st1, 2410004B18Rik, ENSMUSG00000105146, Ssx2ip, Prkacb, Ttll7,
Nexn, Cryz, Tyw3, Erich3, Lrriq3, Fpgt, Negr1, ENSMUSG00000085084, 1810013D15Rik, Cth, Ubxn2b, Sdcbp, ENSMUSG00000086052, ENSMUSG00000085558, Cfap418, ENSMUSG00000106355, Ndufaf6, Trp53inp1, Tmem67, Cibar1, Triqk, ENSMUSG00000080359, Coq3, Klhl32, Epha7,
Bach2os, Ankrd6, Slc35a1, 4933428C19Rik, Aptx, Dnaja1, Mir207, Dcaf12, Kif24, Nudt2, Fam219a, Dnai1, Galt, Vcp, Stoml2, Fam221b, Tmem8b, Reck, Zbtb5, 1700055D18Rik, ENSMUSG00000085876, Ccdc180, Gm568, Galnt12, Nr4a3,
Tmeff1, Fsd1l, Fktn, Rad23b, Klf4, Pakap, Dnajc25, ENSMUSG00000092345, Gm12543, Zfp37, Prpf4, Cdc26, Rnf183, Wdr31, Pole3, 4933430I17Rik, Rgs3, Whrn, ENSMUSG00000088367, Ptprd, B230208B08Rik, Gm49890, Elavl2, Caap1, Ift74,
Jun, Tm2d1, ENSMUSG00000088548, Itgb3bp, Pgm1, Ube2u, Pde4b, Mier1, Dnai4, Slc35d1, Dab1, Cimap2, Ndc1, 4933424M12Rik, ENSMUSG00000028612, 4930407G08Rik, Tut4, Kti12, Eps15, Agbl4, Spata6, Faah, Urod, Hectd3, Ptch2,
Btbd19, Rps8, Gm26330, Snord55, Tmem53, Armh1, Eri3, Kdm4a, Ebna1bp2, Cfap57, Ccdc30, Ppcs, Zmynd12, Foxj3, Frg2f1, Foxo6, Rlf, Mfsd2a, Trit1, Hpcal4, Akirin1, Mycbp, Mtf1, Gnl2, Meaf6,
Gm12932, Oscp1, Lsm10, Stk40, Phc2, Azin2, Hpca, Yars1, S100pbp, Rbbp4, Zbtb8os, Dcdc2b, 1700003M07Rik, Pef1, Pum1, Srsf4, Phactr4, Med18, Xkr8, Fam76a, Slc9a1, Mir5122, Arid1a, Hmgn2, Ubxn11,
Zfp593, Gm30191, Fam110d, 1700021N21Rik, Ldlrap1, Stpg1, Pnrc2, Hmgcl, Tex46, Gm12986, Gm22180, Alpl, Kif17, Pla2g2c, Ubxn10, Pla2g2d, Otud3, Tmco4, Micos10, Gm16287, Iffo2, Cplane2, ENSMUSG00000103366, Spen, Plekhm2,
Ddi2, Dnajc16, Efhd2, Gm29367, Fhad1, Gm13062, Miip, Fv1, Mfn2, Mthfr, Clcn6, Agtrap, Ciroz, ENSMUSG00000086606, Cenps, Kif1b, Ube4b, Pik3cd, Gm16188, Spsb1, H6pd, ENSMUSG00000082140, Tnfrsf9, Vamp3, Zbtb48,
Dffb, Cep104, Ttc34, Rer1, Morn1, Prkcz, Cfap74, Slc35e2, Mib2, Ttll10, 9430015G10Rik, Cldn12, Cfap69, Steap1, Dmtf1, Grm3, Sema3d, Magi2, Armc10, Fbxl13, Pmpcb, ENSMUSG00000106269, Tomm7, Klhl7, ENSMUSG00000086769,
Chpf2, 1500035N22Rik, Dpp6, Insig1, Rnf32, Drc1, Cimip2c, Mapre3, ENSMUSG00000106229, Ppm1g, Zfp512, ENSMUSG00000106950, Ppp1cb, Gm43312, Slbp, ENSMUSG00000106834, Tmem129, Tacc3, Gm42851, Zfyve28, Cfap99, Rnf4, Gm43377, Acox3, Tada2b,
Cfap184, D5Ertd579e, Mrfap1, Man2b2, Wfs1, Stk32b, Stx18, Rab28, Cpeb2, Cc2d2a, Gm7882, Prom1, ENSMUSG00000072962, Tapt1, Gm42984, Gm36017, Lcorl, ENSMUSG00000105459, ENSMUSG00000029089, Kcnip4, Gm3519, Tbc1d19, Stim2, Rfc1, ENSMUSG00000106768,
Chrna9, Nsun7, Limch1, Gabrg1, Fryl, Spata18, Cep135, Srp72, Spmap2l, Gm7337, Rufy3, Gm43363, Mthfd2l, Gm43688, Cdkl2, ENSMUSG00000088949, Fam47e, Ccdc158, Septin11, Gm43173, Mrpl1, Bmp2k, Gm9484, Cfap299, Hnrnpd,
Gm17092, Lin54, ENSMUSG00000088742, Cds1, Arhgap24, Mapk10, Ptpn13, Gm43333, Lrrc8b, ENSMUSG00000105826, Btbd8, Dipk1a, Atp5me, ENSMUSG00000118523, C130026L21Rik, Tpst2, Tfip11, Gm27004, Gm42161, 2900026A02Rik, Sart3, Iscu, Usp30, Fam222a, Tchp,
Gm57857, Mlec, Rnf10, Coq5, Dynll1, ENSMUSG00000086368, ENSMUSG00000107353, Bicdl1, Ccdc60, Taok3, Wsb2, Rfc5, ENSMUSG00000086075, Drc10, Tpcn1, Ddx54, Rita1, Cfap73, Naa25, Atxn2, Sh2b3, Tctn1, Fam216a, Gpn3, Anapc7,
Atp2a2, Ift81, Gm38102, Cfap251, Lrrc43, Clip1, Gm43797, Ogfod2, ENSMUSG00000085433, Rilpl2, Tmed2, Tctn2, Rflna, Gm42633, Rimbp2, Stx2, Ran, Chchd2l2, Kctd7, Rabgef1, Ndufa12-ps, Gm43483, Gm28616, Gtf2ird2, Clip2,
Gm42884, Rfc2, Tmem270, Wbscr25, Bud23, Dnajc30, Rhbdd2, Styxl1, Mdh2, Lrwd1, Alkbh4, Orai2, Ift22, Ap1s1, Srrt, Gnb2, ENSMUSG00000090873, Ap4m1, Mcm7, Pdgfa, Prkar1b, Dnaaf5, ENSMUSG00000086873, Sun1, Chlsn,
Mafk, Iqce, Amz1, Radil, Tnrc18, Fbxl18, Usp42, Bhlha15, Kpna7, Pan3, Ubl3, ENSMUSG00000106899, Katnal1, Hmgb1, Tex26, Wdr95, Hsph1, Gm42557, Pds5b, ENSMUSG00000097321, Casd1, Asb4, Nxph1, Thsd7a, Vwde,
Gm36503, Gm4876, Ankrd7, Iqub, LOC118567373, Rbm28, Tnpo3, Smkr-ps, 1700012C14Rik, Tmem209, Ssmem1, Cep41, Chchd3, Lrguk, Agbl3, Cnot4, Mtpn, Dgki, Trim24, Ift56, Ubn2, Dennd2a, Braf, Mrps33, Or2a55-ps1,
Rny1, Zfp786, Zfp398, Krabd3, Gm16630, Atp6v0e2, 1700026J14Rik, Repin1, Gm44965, Ccdc126, Gm44109, Nfe2l3, Snx10, Jazf1, Znrf2, Mindy4, 6430584L05Rik, Lancl2, Nap1l5, Smarcad1, Rpia, Krcc1, Mir8112, Rnf103, Mat2a,
Particl, Sh2d6, Dnah6, Ctnna2, Loxl3, Dok1, Pcgf1, Ino80b, 1700003E16Rik, Wdr54, ENSMUSG00000085782, Dctn1, Gm43890, Nagk, Gm15475, Alms1, Add2, Gm44089, Timcc, Tia1, ENSMUSG00000101655, Gm44415, Gm5577, Rpn1, ENSMUSG00000108010,
Ruvbl1, Gm43999, Gm26811, Chchd6, Slc41a3, Iqsec1, Tmem43, Chchd4, Kbtbd8, ENSMUSG00000085413, Eogt, Gm44065, Shq1, Chl1, Trnt1, ENSMUSG00000100219, Brk1, Irak2, Gm43963, Sec13, Gm15082, Tsen2, Mbd4, Ift122, Marchf8,
Gm44957, Hnrnpf, ENSMUSG00000042087, Csgalnact2, Cacna1c, Dcp1b, Wnt5b, Fbxl14, Gm43922, Phc1, Pex5, Lrrc23, Gpr162, Chd4, Gapdh, 4930417O13Rik, ENSMUSG00000101191, Akap3, Gabarapl1, ENSMUSG00000097675, Gpr19, Fam234b, Gm6728, Atf7ip, Gm44140,
Wbp11, BC049715, ENSMUSG00000107734, Eps8, Lmo3, ENSMUSG00000086019, Sinhcaf, ENSMUSG00000085355, Etfbkmt, Prkcg, Cacng8, Gm9567, ENSMUSG00000107985, Tmc4, Ttyh1, Syt5, Hspbp1, Kmt5c, Gm24537, Shisa7, Nat14, U2af2, Gm45133, Zfp444, Zfp667,
ENSMUSG00000084654, Peg3, Usp29, ENSMUSG00000098657, Gm44863, Zfp954, Clcn4, Mir5620, Zscan18, ENSMUSG00000109594, Mzf1, Napa, Kptn, Bbc3, Arhgap35, Gm29443, Ap2s1, Strn4, Fkrp, Dact3, 9330104G04Rik, Pnma8b, Pnma8a, Pnma8c, Ppp5c,
Mypop, Dmwd, Qpctl, Snrpd2, Gipr, Eml2, Fosb, Ppp1r13l, Ceacam20, Zfp111, Zfp108, ENSMUSG00000118444, ENSMUSG00000118477, Pinlyp, Xrcc1, Dedd2, ENSMUSG00000108523, Erf, B9d2, Mia, Gm21983, Coq8b, Zfp60, Dyrk1b, Gmfg,
Samd4b, Pak4, Sirt2, Nfkbib, Ech1, Fam98c, ENSMUSG00000099098, Ppp1r14a, Zfp30, Zfp27, Tbcb, Polr2i, 1700020L13Rik, Wdr62, Aplp1, Nphs1, Kirrel2, Arhgap33, Cox6b1, Haus5, Gm21982, Fxyd7, ENSMUSG00000104113, Gm12758, ENSMUSG00000086526,
Gm35611, Nudt19, ENSMUSG00000097509, Dpy19l3, Gm50466, Zfp715, Iglon5, Zfp719, Zfp819, Gm18307, Josd2, Nr1h2, Med25, Fuz, Ap2a1, Saxo3, Gys1, Ruvbl2, Bax, ENSMUSG00000003271, Lmtk3, Cyth2, Gm45444, Grwd1, ENSMUSG00000110020,
Grin2d, Ush1c, Gtf2h1, Hps5, LOC102637012, E2f8, Gm2788, Nav2, Gm29296, Svip, Gabrb3, Gm44743, Ube3a, ENSMUSG00000095292, Mir344c, Mir344g, A330076H08Rik, Mkrn3, ENSMUSG00000087989, Klf13, 1810008I18Rik, ENSMUSG00000109039, Asb7, Lins1, Gm44668,
Arrdc4, Gm44686, ENSMUSG00000088683, Akap13, Isg20, Abhd2, ENSMUSG00000108387, Pex11a, Wdr93, Sema4b, Cib1, Gdpgp1, Ttll13, Ngrn, Wdr73, Zfp592, Gm44899, Whamm, Btbd1, Gm44723, Cfap161, Ctxnd1, Zfand6, 2610206C17Rik, Tmem135,
Gm44995, Ccdc89, Ankrd42, Gm37008, Tenm4, Uvrag, Gm45185, Map6, Gm26705, Rps3, Snord15a, Xrra1, Spcs2, Rnf169, Pold3, Ppme1, C2cd3, Lrrc51, Fhip1b, Gm45885, Smpd1, Apbb1, Stk33, 1700095J03Rik, Trim66,
Dennd2b, Akip1, Rnf141, Mical2, 4930543E12Rik, Gm45355, Nucb2, Arl6ip1, Syt17, Gde1, Ccp110, Lyrm1, Dcun1d3, Abca14, Mosmo, ENSMUSG00000097343, Slc68a2, Cdr2, Cog7, Gm44987, Ndufab1, Tnrc6a, Nsmce1, Katnip, Gtf3c1,
Sbk1, Cln3, Gm57854, Doc2a, Ino80e, Hirip3, Taok2, Tmem219, Sez6l2, Zfp768, Prr14, Fbrs, Orai3, Prss36, Fus, Rusf1, Lhpp, Edrf1, Dhx32, Fank1, Lrrc27, Stk32c, Gm45328, Cfap46, Kndc1,
Spef1l, Bet1l, Ric8a, Gm45785, Ptdss2, Hras, Lrrc56, Cdhr5, Gatd1, Cd151, Chid1, Krtap5-1, Mrpl23, Ins2, Kcnq1ot1, Shank2, Gm44930, Gm44929, Pex11g, Evi5l, Ctxn1, Arglu1, Mir7654, Cars2, Ing1,
Tubgcp3, 4931415C17Rik, Lamp1, Cfap97d2, Tdrp, Nek5, Tpte, Vdac3, Ap3m2, ENSMUSG00000054822, Kat6a, Ido2, Adam5, Thap1, Gtf2e2, ENSMUSG00000049476, Gm45817, Saraf, Gm45349, Gm45301, AI429214, Tusc3, Fgf20, Micu3, Mir7666,
Mtus1, Pcm1, AY512931, Fam149a, Sorbs2, Ccdc110, Ufsp2, Cfap96, Lrp2bp, Ankrd37, Cenpu, ENSMUSG00000100706, Spata4, ENSMUSG00000089708, Wdr17, Fbxo8, Cep44, 2500002B13Rik, Nek1, Msmo1, Zfp964, Lpar2, Pbx4, Ndufa13, Yjefn3,
Gatad2a, Gm45546, Jund, ENSMUSG00000080058, Rab3a, Pik3r2, ENSMUSG00000100691, Mast3, Arrdc2, Kcnn1, Ccdc124, Nr2f6, Slc27a1, Fcho1, Fam32a, Ap1m1, Klf2, Cherp, Nwd1, Nr3c2, Gm45602, Gm39288, Otud4, Anapc10, Abce1,
Rnf150, Elmod2, Gm45823, Dnajb1, Adgrl1, Dcaf15, Gm26887, ENSMUSG00000003812, Mast1, Get3, Vps35, Orc6, Neto2, Mir8109, Itfg1, Phkb, Gm6658, Gm22428, Rpgrip1l, Fto, Gm36670, Bbs2, Mt3, Cx3cl1, Adgrg1,
Drc7, Kifc3, Cngb1, Cfap263, Cbfb, Lrrc36, Tppp3, Zdhhc1, Enkd1, 4933405L10Rik, Gfod2, Tsnaxip1, Ranbp10, Slc7a6os, Prmt7, Cyb5b, Nqo1, Wwp2, Psmd7, Marveld3, Cmtr2, Hydin, ENSMUSG00000097409, Znrf1, Tmem231,
Wwox, Dynlrb2, Atmin, Cmip, Mphosph6, ENSMUSG00000074065, Dnaaf1, Hsdl1, Meak7, Crispld2, Cibar2, Gse1, ENSMUSG00000097702, Cox4i1, Emc8, Gm27021, 1700018B08Rik, Gm27045, Fbxo31, ENSMUSG00000097812, Spg7, Chmp1a, Spata33, ENSMUSG00000097637, Afg3l1,
Drc4, Galnt2, Pgbd5, Trim67, Sipa1l2, 4930567H12Rik, Cwf19l2, ENSMUSG00000094086, Dync2h1, Cfap300, Cep126, 1700012B09Rik, Pin1, Raver1, ENSMUSG00000086016, ENSMUSG00000111497, Cdc37, Qtrt1, Gm16853, Spc24, Prkcsh, Odad3, Elof1, Matcap2, Dpy19l1,
Gm47772, Dpy19l2, Glb1l2, Jam3, Gm48801, Opcml, Ntm, Adamts8, Zbtb44, Gm25630, Hyls1, Pate2, Siae, Spa17, Sorl1, Tbcel, Usp2, Drc12, Nherf4, Gm10686, C2cd2l, Dpagt1, ENSMUSG00000060380, Ube4a, Cep164,
Sik3, Bud13, ENSMUSG00000110864, Cadm1, Ttc12, Gm39336, Pih1d2, Nkapd1, Fdxacb1, Cfap68, Sik2, Rdx, AI593442, Gm1715, 4930550C14Rik, Dmxl2, Cib2, Chrna3, Ube2q2, Tspan3, Lingo1, Cimap1c, ENSMUSG00000111629, Sin3a, Man2c1,
Man2c1os, Hcn4, Bbs4, Celf6, Lrrc49, Kif23, Calml4, Aagab, Iqch, Dis3l, Slc24a1, Pdcd7, Spg21, Csnk1g1, Trip4, Fam81a, Ccnb2, ENSMUSG00000096160, Mns1, Tex9, Gm44503, Dnaaf4, Ccpg1, Pierce2, Atosa,
Tmod2, Hmgcll1, Gm26903, Sack1b, 5730403I07Rik, Gm47430, Senp6, Irak1bp1, Hmgn3, Gm29054, Lca5, ENSMUSG00000111820, Dop1a, Prss35, Cep162, Snhg5, 1700034K08Rik, Dipk2a, Trpc1, Atp1b3, Lrrc78, Rasa2, Copb2, ENSMUSG00000051074, 1600029I14Rik,
Ky, Amotl2, Tmem108, Aste1, Nek11, Pik3r4, Abhd14b, Abhd14a, Parp3, Rrp9, Tex264, Zmynd10, Tusc2, Hyal2, Gm9917, Ip6k1, 4930535L15Rik, Gmppb, Dag1, Lamb2, Usp19, Qars1, Dalrd3, P4htm, Arih2,
Ip6k2, Gm37714, ENSMUSG00000103785, Pfkfb4, Gm38004, Plxnb1, Dhx30, Kif9, Klhl18, Als2cl, Tmie, Gm47875, ENSMUSG00000111532, Fbxl2, Cnot10, Dlec1, Wdr48, Gm2449, Gorasp1, Ttc21a, Ulk4, ENSMUSG00000110863, Sec22c, Gm35549, Ppp2r3d,
Prickle3, Gm14703, Plp2, Otud5, Slc35a2, Pcsk1n, Wdr13, Cask, Kdm6a, ENSMUSG00000065068, Gm14636, Chst7, Araf, Gm25624, Slc25a5, Nkrf, Rpl39, Gm14648, Slc25a14, Ccdc160, Phf6, Pabir2, Cdr1os, Gm53013, Ids,
Tmem185a, Cetn2, Nsdhl, Zfp92, Gm26726, Bcap31, Abcd1, Pdzd4, Tafazzin, Dnase1l1, Pwwp4c, Pwwp4d, Gk, Pola1, Fam90a1b, Apoo, Gspt2, Spin4, Igbp1, Snx12, Nlgn3, Taf1, Rtl5, Gm19200, Pbdc1,
5330434G04Rik, Magt1, Nap1l3, Bhlhb9, 5730412P04Rik, Bex3, Tceal1, Morf4l2, Zcchc18, Slc25a53, Psmd10, Atg4a, Tmem164, Ammecr1, Vcf2, Apex2, Phf8, Ribc1, Smc1a, Klf8, Cdkl5, Txlng, Rnf138rt1, Zrsr2, Siah1b,
Gemin8, Msl3
